Organism: Gallus gallus
Source: miEAA, miRBase Seed family mature

microRNAs (1):
gga-miR-1454

microRNA set: UACAAUG
